# long-chain fatty-acyl-CoA biosynthetic process

Organism: Drosophila melanogaster
Source: Gene Ontology annotations
Aspect: biological process
Evidence codes: IMP mutant phenotype

The chemical reactions and pathways resulting in the formation of a long-chain fatty-acyl-CoA any derivative of coenzyme A in which the sulfhydryl group is in a thioester linkage with a long-chain fatty-acyl group. A long-chain fatty acid has an aliphatic tail containing 13 to 22 carbons.

Genes annotated directly (1):
- Acsl (Acyl-CoA synthetase long-chain): involved in, IMP PMID:27656110

Identifier: GO:0035338
Synonyms: long-chain fatty acyl CoA biosynthetic process; long-chain fatty-acyl-CoA anabolism; long-chain fatty-acyl-CoA biosynthesis; long-chain fatty-acyl-CoA formation; long-chain fatty-acyl-CoA synthesis
Parent terms: is a long-chain fatty-acyl-CoA metabolic process; is a fatty-acyl-CoA biosynthetic process
